Organism: Rattus norvegicus
Source: MSigDB C2, Enrichment Map gene sets
Note: members projected from human orthologs

Genes (19):
- F9 (coagulation factor IX)
- Serpinc1 (serpin family C member 1)
- F2 (coagulation factor II, thrombin)
- F12 (coagulation factor XII)
- Col4a1 (collagen type IV alpha 1 chain)
- Col4a2 (collagen type IV alpha 2 chain)
- F2r (coagulation factor II (thrombin) receptor)
- Kng2l1 (kininogen 2-like 1)
- Fgb (fibrinogen beta chain)
- Fga (fibrinogen alpha chain)
- Klkb1 (kallikrein B1)
- F10 (coagulation factor X)
- Proc (protein C, inactivator of coagulation factors Va and VIIIa)
- Fgg (fibrinogen gamma chain)
- Serping1 (serpin family G member 1)
- F8 (coagulation factor VIII)
- Col4a5 (collagen type IV alpha 5 chain)
- Col4a3 (collagen type IV alpha 3 chain)
- Pros1 (protein S)

Pathway: BIOCARTA_INTRINSIC_PATHWAY
